# SMO

Organism: Homo sapiens
Source: Harmonizome dataset Pathway Commons Protein-Protein Interactions
Set type: interacting protein
Association: protein-protein associations from low-throughput or high-throughput protein-protein interaction data
Measurement: association by data aggregation

smoothened, frizzled class receptor. The protein encoded by this gene is a G protein-coupled receptor that interacts with the patched protein, a receptor for hedgehog proteins. The encoded protein tranduces signals to other proteins after activation by a hedgehog protein/patched protein complex. [provided by RefSeq, Jul 2010] (NCBI Entrez Gene Database, 6608)

Genes (84):
AKT1 ARHGAP35 ARID1A ARNT2 ARRB1 ARRB2 ATF7 BCL11A BCL6 CACNA1A CSMD1 DDX6 DHH DNAH9 DROSHA E2F3 EBF1 EHMT1 EIF2AK3 EIF4ENIF1 ELF1 EPHB6 ERCC5 GLI1 GLI3
GNAI1 GNAI2 GNAI3 GNAO1 GNAZ GNB1 GNG2 GRK2 GRK3 HDAC4 HDAC5 HDAC9 HELZ2 HNF1A HSF4 IDI2 IHH ILK KDM2A KIF13B KMT2B LPAR2 LPAR4 LSM1 MAPK8IP3
MED23 MTMR6 MYC NCOR2 NEDD4 NKRF OLA1 OSBPL1A PANX3 PARP12 PCDH9 PLPP3 POU2F3 PPARGC1A PTCH1 PTCH2 SAE1 SENP7 SHH SIN3A SPEN SPTLC2 SUFU TBL1XR1 TNFRSF8
TRAF3IP3 TRIB3 UTP6 WDR35 WNK4 WNT16 YY1 ZMYND8 ZNF443

Link: http://www.ncbi.nlm.nih.gov/gene/6608
